positive regulation of neuron apoptotic process
Xenopus tropicalis, Gene Ontology annotations

Any process that activates or increases the frequency, rate or extent of cell death of neurons by apoptotic process.

Identifier: GO:0043525
Synonyms: positive regulation of programmed cell death, neurons; up regulation of neuron apoptosis; up-regulation of neuron apoptosis; upregulation of neuron apoptosis
Parent terms: is a positive regulation of apoptotic process; is a regulation of neuron apoptotic process
Regulates: positively regulates neuron apoptotic process
Child terms with annotated genes: positive regulation of oxidative stress-induced neuron intrinsic apoptotic signaling pathway (1)
Aspect: biological process
Evidence codes: IBA biological aspect of ancestor; ISS sequence or structural similarity

Genes annotated directly (2):
- rilpl1 (Rab interacting lysosomal protein-like 1): acts upstream of or within, ISS
- tfap2b (transcription factor AP-2 beta): acts upstream of or within, ISS

Genes annotated directly: involved in, IBA (10):
- XB5812047 (provisional ortholog of caspase 7)
- casp9 (caspase 9)
- gsk3b (glycogen synthase kinase 3 beta)
- bax (BCL2-associated X protein)
- gsk3a (glycogen synthase kinase 3 alpha)
- pawr (PRKC, apoptosis, WT1, regulator)
- casp7 (caspase 7)
- casp3.2 (caspase 3, gene 2)
- mcl1 (MCL1, BCL2 family apoptosis regulator)
- casp6 (caspase 6)

Further genes annotated to more specific terms (1):
fbxw7
